CNOT9
Homo sapiens, miEAA, miRTarBase mature

microRNAs (6):
hsa-miR-155-5p, hsa-miR-181d-5p, hsa-miR-23a-3p, hsa-let-7a-5p, hsa-miR-30a-5p, hsa-miR-181b-5p
